# CRX (cone-rod homeobox)

Organism: Homo sapiens
Source: ChEA3 tissue library, heart
Content: genes co-expressed with the factor in samples of this tissue

Co-expressed genes (300):
CA5A, RP11-153I24.5, NPFFR1, SAG, KIR3DX1, ASB3, OPRD1, CFAP107, NUGGC, ZNF788P, KLRD1, ZNF26, RP11-9J18.1, HNRNPA1P54, PRRG4, CLNK, FAM221A, ZNF483, ZNF527, TMEM213, TMEM212, RP4-701O16.5, AC073065.3, KCNG4, ADGRD2,
CSF2RA, SMG1P1, PHC3, OR7D2, KIF6, SSTR2, PDE6A, HELB, ZBTB8B, DLEU1, ZNF674, ZBTB25, ZNF283, ZNF430, SLC52A1, ZNF546, OR7E94P, ZNF829, MOGAT3, ANKRD62, ZNF793, RP5-1198O20.5, MTO1, RP11-47I22.4, ARL17B,
KIAA2012, CYP4F8, RP11-648O15.1, NCMAP, AGO3, SLC35A3, HMGB1P39, MRPS17P1, ZNF554, LMNTD1, SPIB, AC005086.3, SMG1P5, MYO9A, CTB-159G17.4, TMEM154, IDO2, RP11-169L17.3, C15orf40, ZBTB8A, SMG1P3, AL365202.1, PCDHA4, CCL22, E2F3P2,
LY9, DOCK8-AS1, ZNF321P, USP8, FCAR, MPV17L, ZNF141, RP11-153M7.3, FAM227A, LRRC57, IL12RB1, TBC1D8B, RBMS3, YWHAQP5, ZNF595, FCRL2, HERC1, PCDHB11, POLK, ZNF101, HINFP, STK3, ZPR1, ZNF396, INO80D,
ZNF562, GPR137C, AP005901.1, ZNF268, SLC25A16, KLF8, CCDC144CP, RP11-382D8.5, RP11-44F14.1, CCDC122, GPR82, CFAP54, XKR9, MEFV, RP11-536C10.3, LRRC74B, AL049794.1, RP11-454F8.2, AC010287.1, SIDT1, MLANA, PCDHGB8P, RP11-362F19.2, TMEM33, SMAD2,
NBEAL1, GLIPR1L2, ZNF490, RP11-58E21.1, SLC19A4P, BIRC6, RP11-346I3.2, ATAD2B, HOOK3, GDAP2, RP5-859M6.1, ZNF273, CCR4, AC016712.1, RP11-809N15.3, RP11-709A23.2, CHST12, SHISA9, RP11-229P13.2, SPATA6L, AKR1B15, RP11-333E13.4, GK5, ZNF460, SLC60A2,
BCL2L14, CEP350, PSMD10P2, SIGLEC15, ZBTB20, CTCFL, CYB5R5, KCNJ6, OLA1P2, AC009967.3, PCDHGA8, RP11-15G8.1, SPATA6, PLCB1, BTBD7P1, GDPGP1, RORA, AL023806.1, HMGB1P41, MPLKIP, GYG2P1, RP11-74M13.4, TMEM192, PPIAL4G, PBOV1,
PUS7L, GUSBP3, ABCA6, RP11-77H9.1, TMEM105, TCEANC2, ZNF805, CDKL5, ZNF208, CFAP97D1, GEMIN6, HYCC2, RP11-339B9.1, METTL21A, POU5F2, REV3L, HERC2P8, ZNF470, CIITA, HERC2P5, LRRTM2, ZNF431, GPALPP1, RPSAP36, KCNB1,
RP11-44D5.1, ZNF90P1, AL596220.1, ZNF548, CTRC, HTN3, RGPD8, MYCBP2, LINC02210, N4BP2L2, LGSN, C8orf34, AL136097.1, MCPH1, HSP90AB4P, ZNF493, KRABD5, TPH2, TULP4, WDFY3, BMPR1AP1, KYNU, TMEM14EP, AC105339.1, MITD1,
FGD4, CA5B, IRGM, TTC39B, MGC2752, MRPL42, RPL12P20, ZNF549, SHOC1, RALGAPA1, BMP2KL, RP11-2I17.1, IARS2P1, TRPM7, RP11-308D16.2, RP11-315D13.1, CIBAR1P2, SNRPGP18, RP11-226E21.4, ZNF426, ANO2, SLC5A5, HLA-V, LINC02898, PPP5D1P,
BCAS4, ZKSCAN3, BDP1, RP11-687F6.4, CCDC30, PTPRG, ZNF543, RP11-15J10.8, AC010886.2, SLC16A10, CHST6, CIMIP5, DNAL1, GSTO2, BNIP3P28, SFI1, ZNF557, RGS9, RBM22P2, ZNF774, ANKRD36C, CTD-2245F17.3, CENPC, NRSN1, TERB1,
SNTG1, AC063976.7, DGKE, IGHVII-23-1, XKR4, PDE12, TATDN1P1, PCDHGA9, ZNF791, RP11-473P24.2, RP11-823P9.3, ZNF451, C2orf81, ZNF37BP, PXMP4, RNF222, ZNF333, ZBED6, FANCC, MKLN1, GPATCH2L, ERCC6L2, SENP7, TAS2R4, RPS20P22
